Organism: Caenorhabditis elegans
Source: WormEnrichr library Coexpression Predicted GO Biological Process 2018
Set type: genes predicted for the term from their co-expression with genes already linked to it

Genes (200):
aat-3, abl-1, afd-1, ain-2, ajm-1, alg-1, alg-2, ama-1, apa-2, atf-2, atg-2, atgp-1, B0198.3, bug-1, cam-1, cbp-1, cdc-25.2, cdh-3, cdh-4, ced-11, ceh-20, ceh-44, ceh-6, cfi-1, cfz-2,
cgef-1, chd-3, che-3, clec-78, cls-3, cnt-2, coh-1, col-121, col-76, col-99, cpt-1, crb-1, csk-1, cst-2, cwn-1, daf-1, daf-19, daf-3, daf-8, ddr-1, dep-1, dgn-1, dlg-1, dpy-17, dpy-22,
dpy-23, dpy-27, dre-1, dys-1, ebax-1, ebp-1, efn-4, egl-27, egl-30, egl-46, elks-1, epg-7, epi-1, etr-1, eya-1, F14B4.1, F47G4.4, fmi-1, gap-2, gck-4, gei-4, gex-2, git-1, gpb-1, grdn-1,
hbl-1, hlb-1, hmp-1, hmr-1, hsp-3, hst-3.2, ina-1, jac-1, jmjd-3.1, kal-1, klc-2, klp-20, kpc-1, lad-2, lam-1, lam-2, ldb-1, let-4, let-413, let-418, let-526, lgl-1, lin-17, lin-59, lit-1,
lrch-1, lrk-1, lrp-2, mab-20, madd-2, magi-1, mec-8, mel-11, mep-1, mig-10, mig-15, mig-6, mrck-1, mtm-3, myrf-2, nab-1, nhr-25, nsy-1, nurf-1, par-1, pat-3, pdi-2, pha-4, phkb-1, pkn-1,
plx-1, plx-2, pop-1, pqn-80, pry-1, ptp-3, ptrn-1, R09E10.5, rbc-1, rgl-1, rpm-1, sam-10, sax-3, sax-7, sdc-3, sdn-1, sea-2, sec-16A.2, sel-2, set-16, set-26, shn-1, slo-1, sma-1, sma-9,
snf-1, snx-27, sop-2, sor-1, spat-3, spc-1, sqt-3, src-1, ssl-1, stau-1, sup-26, sup-37, sur-2, syd-1, syd-2, syg-1, syg-2, tam-1, tbc-11, tbc-13, ten-1, tln-1, toca-1, tol-1, ttx-1,
tub-2, uggt-1, unc-26, unc-33, unc-34, unc-40, unc-44, unc-5, unc-51, unc-53, unc-6, unc-70, unc-73, unc-84, vab-1, vab-10, vab-3, vav-1, ver-3, vps-50, wnk-1, zag-1, zfh-2, zfp-1, zoo-1

Set: regulation of cell migration (GO:0030334)
